# esophageal disease

Organism: Homo sapiens
Source: Harmonizome dataset DISEASES Text-mining Gene-Disease Association Evidence Scores
Set type: disease
Association: gene-disease associations from automated text-mining of biomedical literature
Measurement: association by text-mining

A gastrointestinal system disease that is located_in the esophagus. (Human Disease Ontology, DOID_6050)

Genes (444):
ATP12A, ATP4A, TEF, GAST, HRH2, AAAS, POMC, CYP2C19, IL5, TSLP, REXO1L1P, MTG2, EFTUD2, SHH, JPH4, CDX2, DNAJC22, CCL26, PTGS2, CCL11, FGF10, LARS1, EPC2, SOD2, GMPPA,
RNASE2, SLC5A7, DNAH8, MTHFSD, CD4, TRPV1, JPT1, MC2R, TP53, IL1B, SEMA5A, LCT, ATN1, CAPN14, CLDN1, IL13, TAC1, TADA2A, CLDN7, NOG, PCNA, SPATA17, HOXA3, ASMT, VIP,
CHD7, CAT, NECTIN3, TSPAN18, BRWD1, RTRAF, POMP, HOXC4, LPCAT2, FGF7, ALB, AANAT, CXCL8, SIGLEC8, HOXD3, TBX4, MYG1, IGLV1-51, RAB3D, PGC, CCR3, FGD1, STAT6, RNASE3, EPX,
MLN, CLDN3, HOXB3, PARP10, CDX1, DKK4, SOX2, ART1, MUC2, GLI3, MUSTN1, LHX4, SST, GUCY1A1, CRLF2, MUC5B, BMP4, PLAC8, FLG, CEBPD, NPS, KRT81, GMPPB, ABCF1, SMUG1,
GLI2, GLTP, MPO, SSNA1, PPY, CALCA, LHX3, FGF1, NOX5, CCK, OCLN, GH2, HTR4, NDC1, P4HTM, FOXF1, CTAG2, CRISP3, P2RX3, DFFB, TBX2, TEK, COLEC12, KLK7, AUH,
NIN, AEN, COL4A6, FHIT, TNF, CSF3, IL15RA, CXCR1, GCG, ALOX15, SOX3, TCOF1, LMO7, NOTCH1, CCL18, GZMB, CDAN1, KRT7, MIR223, HOXA5, BCKDHB, MYCN, RIN3, EGFR, B4GALT5,
TIA1, MYO5B, FGFR2, NBL1, HESX1, KRT86, LOC102724852, NKX2-1, VIPR1, IL1RN, CCL1, CLDN4, SKIL, MYLK, C9, MS4A2, DERA, CPA3, NOS2, DAO, FGF9, GPR35, GSTP1, GLRA2, GPX5,
GPX4, ELSPBP1, HOXD13, ACRBP, GHRL, THAP3, FGF19, CAPRIN2, KCNK18, PRKCE, SI, GLI1, GPX1, MGAM, CD79A, CLDN14, SPRR3, HAO1, PCSK5, KRT14, CPA4, PARP14, SLC4A2, DARS1, LTC4S,
GYPA, GDNF, IFNG, WDFY2, HTR3A, CDH1, ACHE, GIT2, FBXO44, ENO2, DTNA, FOXL1, SHKBP1, SIRPA, PPP4C, HSF2, PTGDR2, NGF, PYY, HOXB5, CALM3, CALM2, CRP, HSPH1, ZIC3,
DNASE2, PPIG, CALM1, AFP, CD1D, IL4I1, RNF19B, IFNE, LDB1, HLA-C, CDON, CD68, CENPC, B3GAT1, TNFAIP6, PPP1R14A, NCOA3, SLC6A11, SRRM1, YES1, CLTC, CENPB, SQLE, PLEKHN1, QKI,
IFNL2, UBA52, GNPTAB, MAP1B, ADD1, DVL3, NBPF1, CCL8, HSPA9, ATAD2, GAN, CBFA2T3, TNFRSF14, CD80, TAF8, ATG4C, IFNL1, ELOVL6, SHC2, DKK1, TP63, SYN1, FUT2, CREB1, MCOLN1,
MX1, FDFT1, CAMK2A, PYCR1, GFER, ARHGEF1, FES, DCLK3, KLK15, DHX9, RAG1, CCL23, KRT15, SH3GL1, CD1A, SERPINA2, ADRB2, NSD2, IHH, SPRY2, SLURP1, HSD17B6, COL8A2, RAET1E, MIR21,
CETP, DYNLRB1, CDR2, DBH, AATF, CLIC1, MGAT4C, MANBA, POU1F1, SUMF1, SOD1, COL4A5, TGM4, AKR7A2, TBX1, SCGB1A1, KRT5, WDR36, IL33R, DHH, BMPR2, MIR214, EXTL3, VCAM1, MKI67,
LTA4H, CENPV, LOXL1, POSTN, PTPRC, CHST14, FHL1, PLEC, PTCH1, TYR, FKBP5, CXCL9, HSF1, KLHL27, MKKS, BMP7, CCR8, FUT3, IGLV3-9, LST1, CYS1, PSIP1, GAL, NPY, PTPN22,
IL9, SIX5, ADAMTS1, SELPLG, MYO9B, PTGDS, RPL13A, RET, LPP, MIR203A, ECI1, SLC25A13, CMA1, CYBA, ICAM2, CLCA1, FGFR1, IL18RAP, GAD2, CHAT, TGFB1, PIK3CA, EPHA4, OCM2, TRIM21,
SMARCA4, HGS, PROP1, HLA-DQA1, SHOX, FN1, MLNR, OCM, WNT3, WIPF2, FOXC2, CENPS, CTSL, SMARCA2, TMEM51, CEACAM8, IGLV2-14, PTGDR, TRPV6, TLR3, CASQ2, TXNL4B, TFF2, C4A, CXCL16,
NFAT5, EFNB2, CASQ1, KCNAB2, BMP2, PFN4, IFNL3, IL31RA, MTR, FOXA2, CIITA, PITX1, STYK1, MARS1, HSPB7, KRT20, CD69, MGP, SMAD2, CPB1, TRAF3, CYLD, GFAP, LACTB, MRAP,
SRY, CAPN10, CLEC3A, DSG1, CTSC, MRC1, AGR2, SLC6A7, CLEC2B, COL3A1, NCOA2, FGF8, CDKN2A, PFN1, MLX, BCHE, GRHL1, PFN2, FIP1L1
